Organism: Homo sapiens
Source: GeneSigDB
Tissue: Esophagus
Study organism: Human
Platform: Illumina HumanWG 6 V2
Source paper: PMID 18451147, Table31

Genes (21):
AKR1C3, ALCAM, ARHGAP1, ARHGDIA, CALU, CXCL14, DKK3, EIF4A1, FSCN1, GCLC, GPNMB, HOXD8, ITGA5, PSMD2, PTTG1, RHOG, RRAS, SLC2A3, ST13, THBS1, UGT1A6

Signature: Esophagus_Ito08_22genes
Table 3. Genes differentially expressed after anti-PTTG1 siRNA treatment in HSA/c and KYSE140 cells Abbreviation: SAM  significance analysis of microarrays.
